Organism: Dictyostelium discoideum
Source: Gene Ontology annotations
Aspect: molecular function
Evidence codes: IBA biological aspect of ancestor; IEA electronic annotation

Genes annotated directly (3):
- hlcs1: enables, IEA; IBA
- hlcs2: enables, IEA; IBA
- hlcs3: enables, IEA; IBA

GO term: biotin--[biotin carboxyl-carrier protein] ligase activity
Catalysis of the reaction: ATP + biotin + L-lysyl-[protein] = AMP + diphosphate + H+ + N(6)-biotinyl-L-lysyl-[protein].
Identifier: GO:0004077
Synonyms: biotin-protein ligase activity
Parent terms: is a ligase activity, forming carbon-nitrogen bonds; is a catalytic activity, acting on a protein
